Organism: Homo sapiens
Source: Probes & Drugs

Targets (6):
- ADRB2 (adrenoceptor beta 2): biochemical pActivity 7.17; cellular pActivity 4.15
- ADRA2C (adrenoceptor alpha 2C): biochemical pActivity 6.26
- ADRA2B (adrenoceptor alpha 2B): biochemical pActivity 6.26
- ADRA2A (adrenoceptor alpha 2A): biochemical pActivity 6.26
- ADRB1 (adrenoceptor beta 1): biochemical pActivity 6.89
- ADRA1B (adrenoceptor alpha 1B): cellular pActivity 5.4

Compound: PD182918
